# inositol oxygenase activity

Organism: Candidozyma auris
Source: Gene Ontology annotations
Aspect: molecular function
Evidence codes: IEA electronic annotation

Catalysis of the reaction: myo-inositol + O2 = D-glucuronate + H2O + H+.

Genes annotated directly (2):
- B9J08_003121: enables, IEA
- CJI97_003193: enables, IEA

Identifier: GO:0050113
Synonyms: myo-inositol oxygenase activity
Parent terms: is a monooxygenase activity; is a oxidoreductase activity, acting on single donors with incorporation of molecular oxygen
